# decreased circulating alkaline phosphatase level

Organism: Rattus norvegicus
Source: Rat Genome Database, Mammalian Phenotype annotations

reduced concentration in the blood of the enzyme which hydrolyzes orthophosphoric monoesters

Genes whose perturbation gives this phenotype (2):
- Htr7 (5-hydroxytryptamine receptor 7): PMID:31125290
- Dpp4 (dipeptidylpeptidase 4): PMID:19327106

Identifier: MP:0002966
Synonyms: decreased circulating ALP level; reduced circulating alkaline phosphatase level; reduced circulating ALP level
Parent terms: is a abnormal circulating alkaline phosphatase level; is a decreased circulating enzyme level
